# 3-hydroxyacyl-CoA dehydratase activity

Organism: Arabidopsis thaliana
Source: Gene Ontology annotations
Aspect: molecular function
Evidence codes: EXP inferred from experiment; IBA biological aspect of ancestor; IDA direct assay; IEA electronic annotation; IGI genetic interaction

Catalysis of the reaction: a 3-hydroxy-fatty acyl-CoA = a (2E)-enoyl-CoA + H2O.

Genes annotated directly (6):
- AIM1 (Enoyl-CoA hydratase/isomerase family): enables, EXP PMID:10521521; EXP PMID:20463021; IEA
- AT4G16800 (ATP-dependent caseinolytic (Clp) protease/crotonase family protein): enables, IEA
- ECH2 (enoyl-CoA hydratase 2): enables, IDA PMID:16982622; IEA
- ECHIA (enoyl-CoA hydratase/isomerase A): enables, IEA
- MFP2 (multifunctional protein 2): enables, EXP PMID:10521521; EXP PMID:16507084; IDA PMID:20463021; IEA
- PAS2 (Protein-tyrosine phosphatase-like, PTPLA): enables, IGI with SGD:S000003633 PMID:18799749; IBA

Further genes annotated to more specific terms (1):
- AT5G59770 (Protein-tyrosine phosphatase-like, PTPLA)

Identifier: GO:0018812
Parent terms: is a enoyl-CoA hydratase activity
Child terms with annotated genes: (2E)-enoyl-CoA hydratase activity (3); (2E)-butenoyl-CoA hydratase activity (2)
